PPIG (Homo sapiens): relations recorded in curated interaction databases

PPIG interacts with ANAPC15 (BioGRID) [PMID 33961781]; ANKRD50 (BioGRID) [PMID 33961781]; ANLN (BioGRID) [PMID 31586073]; ARMC8 (BioGRID) [PMID 29911972]; BEND7 (IntAct/BioGRID) [PMID 25416956]; BRD4 (BioGRID) [PMID 32416067]; CACNA1A (IntAct/BioGRID) [PMID 21078624]; CCNB1 (HPRD) [PMID 15016823]; CCNF (BioGRID) [PMID 36114006]; CDK1 (HPRD) [PMID 15016823]; CEP70 (IntAct/BioGRID) [PMID 25416956]; CHD8 (IntAct/BioGRID) [PMID 26949739]; CHMP4C (BioGRID) [PMID 31586073]; CLK1 (BIND/BioGRID/HPRD) [PMID 8973360, 26167880]; CLK3 (IntAct/BioGRID) [PMID 28514442, 33961781]; CPSF6 (BioGRID) [PMID 35271311]; CUL3 (IntAct/BioGRID) [PMID 21145461, 26949739]; DAB1 (IntAct/BioGRID) [PMID 25416956]; DACH1 (IntAct/BioGRID) [PMID 25416956]; DDX23 (BioGRID) [PMID 34079125]; DYNLT1 (BioGRID) [PMID 28718761]; EIF3A (BioGRID) [PMID 35831314]; EPB41L2 (IntAct/BioGRID) [PMID 28514442, 33961781]; EPB41L3 (BioGRID) [PMID 33961781]; ESR2 (BioGRID) [PMID 29509190].
PPIG interacts with FHL3 (IntAct/BioGRID) [PMID 25416956]; FOS (IntAct) [PMID 20195357]; FOXO1 (BioGRID) [PMID 36964488]; GATA4 (BioGRID) [PMID 35182466]; GRK5 (BioGRID) [PMID 22952844]; H4C1 (BioGRID) [PMID 30804502]; H4C11 (BioGRID) [PMID 30804502]; H4C12 (BioGRID) [PMID 30804502]; H4C13 (BioGRID) [PMID 30804502]; H4C14 (BioGRID) [PMID 30804502]; H4C15 (BioGRID) [PMID 30804502]; H4C16 (BioGRID) [PMID 30804502]; H4C2 (BioGRID) [PMID 30804502]; H4C3 (BioGRID) [PMID 30804502]; H4C4 (BioGRID) [PMID 30804502]; H4C5 (BioGRID) [PMID 30804502]; H4C6 (BioGRID) [PMID 30804502]; H4C8 (BioGRID) [PMID 30804502]; H4C9 (BioGRID) [PMID 30804502]; HERC2 (BioGRID) [PMID 29511261]; HMG20A (BioGRID) [PMID 35831314]; HNRNPCL1 (BioGRID) [PMID 33961781]; IFI6 (BioGRID) [PMID 33961781]; IPO7 (BioGRID) [PMID 35831314]; JMJD6 (IntAct/BioGRID) [PMID 28514442, 33961781].
PPIG interacts with JPH3 (BioGRID) [PMID 33961781]; KCTD6 (IntAct/BioGRID) [PMID 25416956]; KIF23 (BioGRID) [PMID 31586073]; LARP4B (BioGRID) [PMID 33961781]; LGALS3 (IntAct/BioGRID) [PMID 25416956]; LINC02910 (BioGRID) [PMID 33961781]; LTV1 (BioGRID) [PMID 35831314]; LUC7L (IntAct/BioGRID) [PMID 26186194, 28514442, 33961781]; MAGEB2 (BioGRID) [PMID 33961781]; MALL (BioGRID) [PMID 33961781]; MAPRE1 (BioGRID) [PMID 35271311]; MDK (IntAct/BioGRID) [PMID 28514442, 33961781]; MED19 (IntAct) [PMID 15175163]; MYC (BioGRID) [PMID 35013218]; MYCN (BioGRID) [PMID 35013218]; NBR1 (BioGRID) [PMID 33226137]; NCBP3 (IntAct) [PMID 32960270]; NCL (BioGRID) [PMID 35831314]; NFKBIL1 (BioGRID) [PMID 33961781]; NHLRC2 (BioGRID) [PMID 30397336]; NKAP (IntAct/BioGRID) [PMID 22365833, 33961781]; NKAPD1 (IntAct/BioGRID) [PMID 28514442, 33961781]; NR2C2 (BioGRID) [PMID 30463901]; NUF2 (IntAct/BioGRID) [PMID 26496610]; NUPR1 (BioGRID) [PMID 32780723].
PPIG interacts with ODF2 (IntAct) [PMID 35709258]; PABPC5 (BioGRID) [PMID 33961781]; PCBP1 (IntAct/BioGRID) [PMID 22365833, 27684187]; PIP4K2A (IntAct/BioGRID) [PMID 28514442, 33961781]; PNMA2 (IntAct/BioGRID) [PMID 25416956]; PNN (IntAct/BioGRID/HPRD) [PMID 15358154, 28514442, 33961781]; POLR2A (HPRD) [PMID 9153302]; PPCDC (IntAct/BioGRID) [PMID 25416956]; PRPF38A (IntAct/BioGRID) [PMID 22365833]; PRPF40A (IntAct/BioGRID) [PMID 22365833]; PSENEN (BioGRID) [PMID 33961781]; PTCD3 (BioGRID) [PMID 35831314]; RAD18 (BioGRID) [PMID 31076518]; RAF1 (BioGRID) [PMID 36244648]; RBBP6 (BioGRID) [PMID 32460013]; RBM39 (IntAct/BioGRID) [PMID 25416956, 35271311]; RHOB (IntAct) [PMID 19637314]; RNF113A (BioGRID) [PMID 35819319]; RNF151 (BioGRID) [PMID 33961781]; RNPS1 (IntAct/BioGRID) [PMID 17353931, 33961781]; RPL14 (IntAct/BioGRID) [PMID 28514442, 33961781]; RPS11 (BioGRID) [PMID 35271311]; SAP18 (BioGRID) [PMID 33961781]; SARNP (IntAct/BioGRID) [PMID 28514442, 33961781]; SART3 (BioGRID) [PMID 35831314].
PPIG interacts with SLU7 (IntAct/BioGRID) [PMID 22365833]; SMN1 (IntAct/BioGRID) [PMID 21516116, 25416956]; SMN2 (IntAct/BioGRID) [PMID 21516116, 25416956]; SNIP1 (IntAct/BioGRID) [PMID 26186194, 28514442, 30404004, 33961781]; SNRNP70 (BioGRID) [PMID 29802200]; SNRPA (BioGRID) [PMID 35271311]; SNRPB (BioGRID) [PMID 35271311]; SNRPF (BioGRID) [PMID 35271311]; SP1 (IntAct/BioGRID) [PMID 20195357]; SRPK1 (IntAct/BioGRID) [PMID 23602568]; SRPK2 (BioGRID) [PMID 33961781]; SRSF1 (BioGRID) [PMID 33961781]; SRSF11 (BioGRID) [PMID 33961781]; SRSF3 (BioGRID) [PMID 33961781]; SRSF4 (BioGRID) [PMID 33961781]; SRSF5 (BioGRID) [PMID 33961781]; SRSF6 (BioGRID) [PMID 33961781]; SRSF7 (BioGRID) [PMID 33961781]; TFCP2 (IntAct/BioGRID) [PMID 25416956]; THAP1 (IntAct/BioGRID) [PMID 25416956]; THRAP3 (BioGRID) [PMID 33961781]; TMEM14B (BioGRID) [PMID 33961781]; TPX2 (BioGRID) [PMID 33961781]; TRA2A (IntAct/BioGRID) [PMID 26186194, 28514442, 33961781]; TRIM54 (BioGRID) [PMID 31391242].
PPIG interacts with TRIM67 (BioGRID) [PMID 36215168]; UBE2O (BioGRID) [PMID 36273042]; YBX1 (BioGRID) [PMID 33961781]; YWHAG (IntAct/BioGRID/HPRD) [PMID 15324660, 17353931]; ZBTB2 (BioGRID) [PMID 33301849]; ZBTB38 (BioGRID) [PMID 29490077]; ZC3H11A (BioGRID) [PMID 33961781]; ZC3H18 (IntAct/BioGRID) [PMID 28514442, 29298432, 33961781]; ZCCHC10 (IntAct/BioGRID) [PMID 22365833]; ZMYND11 (BioGRID) [PMID 25263594, 35705031]; ZRANB1 (BioGRID) [PMID 35944360].